PMC7381294 F5
Homo sapiens, Enrichr library PFOCR Pathways 2023

Study: PMC7381294
Set type: genes read from a pathway figure of a published paper
Resource: https://pfocr.wikipathways.org/

Genes (12):
- MTOR (mechanistic target of rapamycin kinase)
- INS2
- EIF4E (eukaryotic translation initiation factor 4E)
- INS (insulin)
- PDK2 (pyruvate dehydrogenase kinase 2)
- PDK1 (pyruvate dehydrogenase kinase 1)
- RHEB (Ras homolog, mTORC1 binding)
- TSC2 (TSC complex subunit 2)
- FAS (Fas cell surface death receptor)
- TSC1 (TSC complex subunit 1)
- FOXO1 (forkhead box O1)
- G6PC1 (glucose-6-phosphatase catalytic subunit 1)
